microRNA set: CD8-positive, alpha-beta T cell lineage commitment (GO:0043375)
Species: Mus musculus
Database: miEAA, GO Annotations indirect mature

microRNAs (23):
- mmu-miR-1187
- mmu-miR-15a-5p
- mmu-miR-16-5p
- mmu-miR-181a-5p
- mmu-miR-1904
- mmu-miR-195a-5p
- mmu-miR-204-5p
- mmu-miR-210-3p
- mmu-miR-3098-3p
- mmu-miR-3105-3p
- mmu-miR-340-5p
- mmu-miR-34a-5p
- mmu-miR-429-3p
- mmu-miR-449a-5p
- mmu-miR-466a-5p
- mmu-miR-466d-5p
- mmu-miR-466e-5p
- mmu-miR-466i-5p
- mmu-miR-466k
- mmu-miR-466l-5p
- mmu-miR-466p-5p
- mmu-miR-497a-5p
- mmu-miR-503-5p
